Set: FTC133
Species: Homo sapiens
Database: Harmonizome dataset CCLE Cell Line Gene CNV Profiles
Description: Human thyroid carcinoma cell line; obtained from a lymph node metastasis of a follicular thyroid carcinoma from a 42-year-old male. (BRENDA Tissue and Enzyme Source Ontology, BTO_0001889)
Set type: cell line
Association: gene-cell line associations by copy number variation of gene across cell lines
Measurement: copy number variation by microarray

High copy number (532):
RAD50, IL5, IRF1, ARHGEF35, STAG3L2, PMS2P5, GTF2IRD2, NCF1, SPDYE7P, NSUN5P2, POM121, LIMK1, METTL27, CLDN4, BICDL3P, CLDN3, ABHD11, MIR4284, ELN, TMEM270, EIF4H, LAT2, MIR590, VPS37D, RFC2,
CASTOR2, GTF2IRD2B, NCF1C, RCC1L, MLXIPL, BCL7B, TBL2, GTF2I, CFL1P1, KLLN, FZD9, BAZ1B, MIR4651, RHBDD2, SNORA14A, TMEM120A, POR, CCL26, MDH2, CCL24, STYXL1, NCF1B, STAG3L3, STX1A, MIR3914-2,
MIR3914-1, DNAJC30, FKBP6, BUD23, CLIP2, STAG3L1, TRIM73, TRIM74, NSUN5P1, SPDYE5, POM121C, FDPSP2, GALNT17, DTX2, TRIM50, GTF2IRD2P1, NSUN5, LIPM, LIPJ, LIPF, LIPN, GTF2IRD1, RNLS, LIPK, SBDSP1,
PMS2P3, SRRM3, HSPB1, SSC4D, YWHAG, ZP3, ANKRD22, MIR4679-1, MIR4679-2, FAS-AS1, FAS, ACTA2, ZNF285, POMZP3, STAMBPL1, SYF2, FGL2, CCDC146, GSAP, CALN1, KIR2DL1, APTR, PTPN12, RSBN1L, ARHGEF5,
PIP, TYW1B, POT1, WASL, HYAL6P, HYAL4, NDUFA5, IQUB, LMOD2, ASB15, EPHA3, RPL13AP17, PHTF2, TMEM60, LOC541473, RSRP1, TMEM229A, SPAM1, GPR37, LOC154872, WDR91, CYREN, TMEM140, STRA8, AHCYL2,
MIR490, FAM180A, SLC13A4, STMP1, OR2A5, TAS2R16, NUP205, TAS2R40, TMEM139, CASP2, GSTK1, KIAA1549, ZC3HAV1L, AGK, OR6V1, OR6W1P, CNOT4, CHRM2, ZC3HAV1, LOC349160, FAM27C, RNF133, RNF148, OR2A25, OR2A2,
OR2A12, LUZP6, MTPN, TNPO3, TPI1P2, OR2A14, ZNF800, MIR592, AGBL3, KIR2DS4, TSPAN33, SMO, LOC407835, MIR4468, SLC13A1, STRIP2, PRSS37, OR9A4, CLEC5A, TAS2R38, SSBP1, TAS2R4, TAS2R5, TAS2R3, LOC100130880,
CREB3L2, OR9A2, WEE2-AS1, WEE2, DENND11, TMEM213, PTN, DGKI, ATP6V0A4, OR6B1, SVOPL, TAS2R41, TAS2R60, FAM131B, ZYX, EPHA1, PAX4, GCC1, ARF5, FSCN3, FEZF1, FEZF1-AS1, OR2F1, CLCN1, UPK3BL1,
POLR2J2, FLJ40288, METTL2B, GARIN1A, LINC01000, LOC100130705, KCP, ATP6V1F, IRF5, CCDC136, OPN1SW, CALU, FLNC, WNT16, GARIN1B, TSPAN12, ING3, BPGM, OR2F2, AKR1B1, CLEC2L, KLRG2, SLC35B4, FMC1, HIPK2,
LRRN3, LRGUK, DTX2P1-UPK3BP1-PMS2P11, TRIM24, IFT56, SOFU1, KEL, TRPV5, EPHB6, TRPV6, AKR1D1, PLXNA4, MIR129-1, LEP, RBM28, PRRT4, MIR593, IMPDH1, LOC100129148, LUC7L2, FMC1-LUC7L2, AASS, SND1-IT1, PTPRZ1, NDUFB2-AS1,
NDUFB2, ADCK2, HILPDA, DENND2A, KIR3DL2, RNY4, GNAT3, CPED1, MRPS33, MKRN1, KDM7A-DT, RAB19, SLC37A3, CALD1, FAM3C, PODXL, PRSS1, AKR1B15, AKR1B10, UBN2, SMKR1, MIR335, CEP41, MESTIT1, CPA1,
MEST, SSMEM1, CPA2, CPA4, CPA5, INSIG1, PAXIP1-AS2, LRRC4, CADPS2, CNPY1, PPP1R3A, NOBOX, TMEM168, EN2, GPR85, TBXAS1, SMIM30, SLIT2, ZNF277, DLD, KDM7A, PAXIP1-DT, PAXIP1, HTR5A-AS1, MTRNR2L6,
RNF32, RNF32-DT, MGC27345, EIF3IP1, HTR5A, LOC285889, LINC00244, MIR153-2, KLF14, TSGA13, COPG2, KLHDC10, TMEM209, PMS2P9, LOC93432, SAMTOR, LINC-PINT, MOXD2P, SEMA3C, MNX1, MNX1-AS1, SLC26A3, CBLL1, TPK1, NOM1,
LAMB1, LAMB4, LMBR1, MIR182, MIR96, MIR183, RNA5SP244, SYPL1, NRF1, CDHR3, MAGI2-AS3, FZR1, DOHH, EXOC4, TBXA2R, CACTIN-AS1, KCND2, NAMPT, GIPC3, CACTIN, TEKTIP1, HMG20B, MFSD12, HGF, PNPLA8,
PARP12, PIP5K1C, TJP3, GRM8, CCDC71L, LOC100506585, GNAI1, HBP1, UBE3C, ARMC10, DNAJB6, NAPEPLD, RPL19P12, MKLN1, PMPCB, UBE2H, MIR3666, SHH, FOXP2, ANKRD7, LSM8, ZFR2, SMIM24, APBA3, MRPL54,
MATK, RAX2, MIR29B1, MIR29A, MAGI2-AS2, ORAI2, EFCAB10, ALKBH4, LRWD1, POLR2J, MIR4467, MIR5090, RINT1, ATXN7L1, REPIN1, ZNF775, LINC00996, LOC728743, RARRES2, GIMAP8, GIMAP4, GIMAP7, LRRC61, ZBED10P, GIMAP6,
SLC26A4-AS1, GIMAP1, DUS4L, TMEM176A, TMEM176B, GIMAP1-GIMAP5, GIMAP5, SLC26A4, BCAP29, WDR86-AS1, CRYGN, MIR3907, WDR86, GBX1, AOC1, COG5, GPR22, PSMC2, NUB1, ASB10, CHPF2, MIR671, ABCF2, SMARCD3, DNAJC2,
XRCC2, LINC02903, DNAJB9, THAP5, MIR595, GNA15, S1PR4, GNA11, MIR548F4, ASIC3, FASTK, TMUB1, CDK5, KCNH2, ABCB8, SLC4A2, ZC3HC1, NOS3, PIK3CG, LRRC17, PRKAR2B, POLR2J3, ATG9B, FBXL13, TMEM178B,
LOC100289561, SPDYE6, PRKRIP1, CUL1, TLE6, DAPK3, MIR637, SLC26A5, EEF2, SNORD37, MIR4285, TLE5, TLE2, NMRK2, SGTA, ZNF554, ZNF555, DIRAS1, ZNF556, THOP1, SLC39A3, ATCAY, ZNF57, ZNF77, CD36,
SND1, LINC00689, IFRD1, LSMEM1, SRPK2, ACTR3B, TINCR, CHCHD3, LINC00865, DOCK4, RHEB, TAS2R39, RELN, MIR5707, LOC100133091, NCLN, AGAP3, ESYT2, SAFB2, LHFPL3-AS1, KMT2E-AS1, CTTNBP2, LOC100630923, DPY19L2P2, ZBTB7A,
PIAS4, PRKAG2-AS1, NFIC, EZH2, SH2D3A, GPR108, TRIP10, PRKAG2, SH2B2, NCAPG2, GALNT11, SAFB, C7orf33, KIF20B, FLJ37201, TNFSF9, TUBB4A, MIR107, PANK1, CELF5, FABP5P3, LINC01003, RPP30, GTF2F1, CD70,
ACER1, C3, TNFSF14, ALKBH7, CLPP, PSPN, ANKRD1

Low copy number (42):
- HMGA2 (high mobility group AT-hook 2)
- BEST3 (bestrophin 3)
- PSD4 (pleckstrin and Sec7 domain containing 4)
- IL19 (interleukin 19)
- DIP2B (DIP2 acetate--CoA ligase B (putative))
- LOC100507053 (uncharacterized LOC100507053)
- CC2D2B (coiled-coil and C2 domain containing 2B)
- ENTPD1-AS1 (ENTPD1 antisense RNA 1)
- RBM19 (RNA binding motif protein 19)
- LCP2 (lymphocyte cytosolic protein 2)
- MIR4500HG (MIR4500 host gene)
- UBASH3A (ubiquitin associated and SH3 domain containing A)
- OBSCN (obscurin, cytoskeletal calmodulin and titin-interacting RhoGEF)
- LOC645166
- ADAMTS14 (ADAM metallopeptidase with thrombospondin type 1 motif 14)
- PSD2 (pleckstrin and Sec7 domain containing 2)
- RLN1 (relaxin 1)
- NLGN1 (neuroligin 1)
- MGST2 (microsomal glutathione S-transferase 2)
- LINC01558 (long intergenic non-protein coding RNA 1558)
- RAB6B (RAB6B, member RAS oncogene family)
- CHLSN (cholesin)
- SMCO4 (single-pass membrane protein with coiled-coil domains 4)
- SGK1 (serum/glucocorticoid regulated kinase 1)
- GBP3 (guanylate binding protein 3)
- LINC01387 (long independently transcribed non-coding RNA 1387)
- KATNAL2 (katanin catalytic subunit A1 like 2)
- MAG (myelin associated glycoprotein)
- SCN3B (sodium voltage-gated channel beta subunit 3)
- CHN2 (chimerin 2)
- LOC388692
- RAI14 (retinoic acid induced 14)
- HSPA7 (heat shock protein family A (Hsp70) member 7 (pseudogene))
- FCGR2C (Fc gamma receptor IIc (gene/pseudogene))
- FCGR3B (Fc gamma receptor IIIb)
- PTPRT (protein tyrosine phosphatase receptor type T)
- DCDC2 (doublecortin domain containing 2)
- RNF152 (ring finger protein 152)
- NXN (nucleoredoxin)
- GRIP1 (glutamate receptor interacting protein 1)
- GRXCR1 (glutaredoxin and cysteine rich domain containing 1)
- ERBB4 (erb-b2 receptor tyrosine kinase 4)
